# protein glycosylation (GO:0006486)

Organism: Mus musculus
Source: miEAA, GO Annotations indirect mature

microRNAs (139):
mmu-miR-466l-5p, mmu-miR-214-3p, mmu-miR-429-3p, mmu-miR-3085-3p, mmu-miR-145a-5p, mmu-miR-3104-3p, mmu-miR-190a-5p, mmu-miR-465a-3p, mmu-miR-9-5p, mmu-miR-466a-3p, mmu-miR-26a-5p, mmu-miR-669f-3p, mmu-miR-592-5p, mmu-miR-200a-3p, mmu-miR-3059-5p, mmu-miR-3092-3p, mmu-miR-297c-5p, mmu-miR-7020-3p, mmu-miR-709, mmu-miR-743a-3p, mmu-miR-93-5p, mmu-miR-340-5p, mmu-miR-17-5p, mmu-miR-3076-3p, mmu-miR-1952,
mmu-miR-200b-3p, mmu-miR-298-5p, mmu-miR-374b-5p, mmu-miR-185-5p, mmu-miR-466f-3p, mmu-miR-465c-3p, mmu-miR-381-3p, mmu-miR-290a-5p, mmu-miR-292a-5p, mmu-miR-323-5p, mmu-miR-1298-5p, mmu-miR-3102-5p, mmu-miR-223-3p, mmu-miR-484, mmu-miR-3473c, mmu-miR-339-5p, mmu-miR-10b-5p, mmu-miR-1958, mmu-miR-670-5p, mmu-miR-3470a, mmu-miR-3064-5p, mmu-miR-7b-5p, mmu-miR-297b-3p, mmu-miR-466b-3p, mmu-miR-106a-5p,
mmu-miR-467f, mmu-miR-34b-5p, mmu-miR-532-5p, mmu-miR-5107-5p, mmu-miR-466i-3p, mmu-miR-201-5p, mmu-miR-466c-3p, mmu-miR-3087-3p, mmu-miR-1199-5p, mmu-miR-351-5p, mmu-miR-449c-5p, mmu-miR-34c-5p, mmu-miR-24-3p, mmu-miR-466m-3p, mmu-miR-1896, mmu-miR-466k, mmu-miR-758-3p, mmu-let-7b-5p, mmu-miR-425-5p, mmu-miR-761, mmu-miR-129-1-3p, mmu-miR-465b-3p, mmu-miR-136-5p, mmu-miR-125a-5p, mmu-miR-467g,
mmu-miR-1930-5p, mmu-miR-124-3p, mmu-miR-125b-5p, mmu-miR-3470b, mmu-miR-200c-3p, mmu-miR-449a-5p, mmu-miR-1946a, mmu-miR-466d-5p, mmu-miR-449b, mmu-miR-301b-3p, mmu-miR-541-5p, mmu-miR-297a-5p, mmu-miR-882, mmu-miR-149-5p, mmu-miR-188-5p, mmu-miR-741-3p, mmu-miR-1946b, mmu-miR-20a-5p, mmu-miR-297b-5p, mmu-miR-669n, mmu-miR-706, mmu-miR-466e-3p, mmu-miR-15a-5p, mmu-miR-34a-5p, mmu-miR-3475-3p,
mmu-miR-20b-5p, mmu-miR-3080-3p, mmu-miR-3971, mmu-miR-466n-3p, mmu-miR-511-5p, mmu-miR-3106-5p, mmu-miR-376c-3p, mmu-miR-343, mmu-miR-377-3p, mmu-miR-331-3p, mmu-miR-743b-3p, mmu-miR-181a-5p, mmu-miR-669c-3p, mmu-miR-204-5p, mmu-miR-3062-5p, mmu-miR-10a-5p, mmu-miR-129-2-3p, mmu-miR-546, mmu-miR-344f-3p, mmu-miR-329-3p, mmu-miR-3473a, mmu-miR-362-3p, mmu-miR-324-3p, mmu-miR-466i-5p, mmu-miR-466d-3p,
mmu-miR-1b-5p, mmu-miR-466q, mmu-miR-1943-5p, mmu-miR-19b-3p, mmu-miR-369-3p, mmu-miR-872-5p, mmu-miR-106b-5p, mmu-miR-211-5p, mmu-miR-26b-5p, mmu-miR-466o-3p, mmu-miR-30e-5p, mmu-miR-3572-3p, mmu-miR-466p-3p, mmu-miR-539-3p
